Organism: Caenorhabditis elegans
Source: WormEnrichr library Phenotypes WormBase 2018
Set type: genes associated with a phenotype

Genes (53):
- bicd-1 (Protein bicaudal D homolog)
- C09D4.1 (putative MFS-type transporter C09D4.1)
- ccpp-1 (Cytosolic carboxypeptidase 1)
- ceh-13 (Homeobox protein ceh-13)
- chtb-1 (Chitin binding domain (ChtBD2) containing chtb-1)
- cil-2
- cil-3
- cil-5
- clr-1 (Receptor-type tyrosine-protein phosphatase;protein-tyrosine-phosphatase)
- dli-1 (Dynein light intermediate chain)
- dma-1 (LRRCT domain-containing protein)
- dnc-1 (Dynactin subunit 1;Dynein associated protein domain-containing protein)
- dpy-27 (Chromosome condensation protein dpy-27)
- egl-20 (Protein Wnt)
- epg-8 (MRG domain-containing protein)
- F47B3.1 (Protein-tyrosine phosphatase)
- F47B3.6 (Protein-tyrosine phosphatase)
- F47G4.14 (uncharacterized protein)
- F54D8.6 (C2H2-type domain-containing protein)
- gex-2 (Cytoplasmic FMR1-interacting protein homolog)
- hst-2 (Heparan sulfate 2-O-sulfotransferase hst-2)
- inpp-5K (Inositol polyphosphate 5-phosphatase)
- kpc-1 (Furin-like protease kpc-1)
- lem-3 (Ankyrin repeat and LEM domain-containing protein 1 homolog)
- lin-17 (Frizzled-4)
- lin-44 (Abnormal cell lineage protein 44)
- lin-59 (putative histone-lysine N-methyltransferase lin-59)
- lon-2 (LONg)
- lpd-3 (Bridge-like lipid transfer protein family member 1 C-terminal domain-containing protein)
- mec-3 (Mechanosensory protein 3)
- mec-6 (Mechanosensory abnormality protein 6)
- mig-1 (Frizzled-4)
- nhr-67 (Nuclear hormone receptor family member nhr-67)
- smd-1 (S-adenosylmethionine decarboxylase beta chain)
- sup-26 (RRM domain-containing protein)
- sur-2 (Mediator of RNA polymerase II transcription subunit 23)
- T24D1.3 (RING-type domain-containing protein)
- trpp-8 (Trafficking protein particle complex subunit 8)
- unc-115 (Actin-binding lim zn-finger protein limatin involved in axon guidance)
- unc-116 (Kinesin heavy chain)
- unc-32 (V-type proton ATPase 116 kDa subunit a 1)
- unc-44 (AO66 ankyrin;Ankyrin-2;Trans-sialidase;UNC-44;ZU5 domain-containing protein)
- unc-5 (Netrin receptor unc-5)
- unc-52 (Basement membrane proteoglycan;Basement membrane-specific heparan sulfate proteoglycan core protein;Ig-like domain-containing protein)
- unc-6 (Netrin unc-6)
- unc-70 (Spectrin beta chain)
- unc-73 (CRAL-TRIO domain-containing protein;DH domain-containing protein;Rho guanine nucleotide exchange factor 26;Triple functional domain protein)
- unc-86 (Transcription factor unc-86)
- W03D8.8 (BAAT/acyl-CoA thioester hydrolase protein)
- wwp-1 (E3 ubiquitin-protein ligase wwp-1)
- xbx-1 (Cytoplasmic dynein 2 light intermediate chain 1)
- ZC262.7 (Kinesin motor domain-containing protein)
- ZK973.8 (BTB domain-containing protein)

Gene set: dendrite development variant WBPhenotype:0000882
